Multi-pass translocon complex subunits
Homo sapiens, HGNC gene groups

Most membrane proteins are synthesized on ER-bound ribosomes docked at the translocon, a heterogeneous ensemble of transmembrane factors operating on the nascent chain. The 'multipass translocon' is distinguished by three components that selectively bind the ribosome-Sec61 complex during multipass protein synthesis: the GET- and EMC-like (GEL), protein associated with translocon (PAT) and back of Sec61 (BOS) complexes. References: PMID:36261716, PMID:36863267, PMID:36261522.

Identifier: HGNC group 3735
Child terms with annotated genes: BOS complex subunits (5); PAT complex subunits (2); GEL complex subunits (2)

BOS complex subunits (5):
NCLN, TMEM147, NOMO3, NOMO2, NOMO1

PAT complex subunits (2):
- CCDC47 (coiled-coil domain containing 47)
- WDR83OS (WD repeat domain 83 opposite strand)

GEL complex subunits (2):
RAB5IF, TMCO1
